GlyGen Glycosylated Proteins
Organism: Homo sapiens
Source: Harmonizome
Proteins glycosylated by saccharide ligands from glycosylation site citations

ICAM3 (G35324SL)
APOB (G79167DN)
NAGA (G07617FP)
CD59, CSN1S1, EGFR, EPO, UMOD (G29501UT)
PAEP (G51705EB)
CGA, TSHB (G38217AM)
EPO, KLK3, NAGA, REN (G93180LE)
CGA, CGB3 (G10258MC)
CLU (G79635DB)
AMBP, IGHA2, JCHAIN, LTF, PIGR, PTGDS (G76613WN)
APMAP (G95575GS)
ORM2 (G94989HM)
ICAM3 (G66685IX)
IFNG, PSAP (G20030CU)
AFP, IGHG1, IGHG2, IGHG3, IGHG4, PSAP (G89993FE)
ORM2 (G94536SD)
PLAT (G29972ZX)
IGHM (G47837MS)
GAA, LAMP1 (G50282JC)
CLU, HP, LGALS3BP, LTF, PIGR (G62837OZ)
ACE2 (G56102PZ)
IGHA1 (G71306LD)
PSAP (G29905OR)
CD40LG (G51369CD)
IGHA1, MMP9, MUC7 (G49854OS)
AZGP1, F3, LTBP1, MFGE8, PIGR (G64162JC)
IGHA1 (G54896JZ)
HEXB (G10601XM)
F7, F9, PROZ (G45127HA)
EGFR (G52692IB)
